CNOT3 (CCR4-NOT transcription complex subunit 3) (part 4 of 4)
Homo sapiens, TFLink, small- and large-scale evidence

Targets, continued:
SIN3A, SIN3B, SINHCAF, SIPA1, SIPA1L1, SIPA1L3, SIRAL1, SIRAL2, SIRPA, SIRT1, SIRT2, SIRT3, SIRT5, SIRT6, SIRT7, SIT1, SIVA1, SIX1, SIX2, SIX4, SIX5, SKA1, SKA3, SKAP1, SKAP2,
SKI, SKIC2, SKIC3, SKIC8, SKIDA1, SKIL, SKOR1, SKOR2, SKP1, SKP2, SLA, SLAIN1, SLAIN2, SLAMF8, SLBP, SLC10A3, SLC10A4, SLC10A7, SLC11A2, SLC12A2, SLC12A4, SLC12A5, SLC12A6, SLC12A7, SLC12A8,
SLC12A9, SLC13A3, SLC13A4, SLC13A5, SLC14A1, SLC15A4, SLC16A1, SLC16A10, SLC16A11, SLC16A12, SLC16A13, SLC16A14, SLC16A2, SLC16A3, SLC16A5, SLC16A6, SLC16A7, SLC16A9, SLC17A3, SLC17A5, SLC17A7, SLC17A9, SLC18A1, SLC18A2, SLC18B1,
SLC19A1, SLC19A2, SLC19A3, SLC1A1, SLC1A2, SLC1A4, SLC1A5, SLC1A6, SLC20A1, SLC20A2, SLC22A11, SLC22A15, SLC22A16, SLC22A17, SLC22A2, SLC22A23, SLC22A3, SLC22A31, SLC22A4, SLC22A5, SLC22A6, SLC23A2, SLC24A1, SLC24A3, SLC24A4,
SLC25A1, SLC25A10, SLC25A11, SLC25A12, SLC25A13, SLC25A14, SLC25A15, SLC25A16, SLC25A17, SLC25A19, SLC25A2, SLC25A20, SLC25A21, SLC25A22, SLC25A23, SLC25A24, SLC25A25, SLC25A26, SLC25A27, SLC25A28, SLC25A29, SLC25A3, SLC25A30, SLC25A31, SLC25A32,
SLC25A33, SLC25A34, SLC25A35, SLC25A36, SLC25A37, SLC25A38, SLC25A39, SLC25A4, SLC25A40, SLC25A42, SLC25A43, SLC25A44, SLC25A45, SLC25A46, SLC25A48, SLC25A5, SLC25A51, SLC25A52, SLC25A6, SLC26A1, SLC26A10P, SLC26A11, SLC26A2, SLC26A4, SLC26A5,
SLC26A6, SLC26A8, SLC27A1, SLC27A2, SLC27A3, SLC27A4, SLC27A5, SLC27A6, SLC29A1, SLC29A2, SLC29A3, SLC29A4, SLC2A1, SLC2A10, SLC2A11, SLC2A13, SLC2A14, SLC2A4, SLC2A4RG, SLC2A5, SLC2A6, SLC2A8, SLC2A9, SLC30A1, SLC30A10,
SLC30A2, SLC30A3, SLC30A4, SLC30A5, SLC30A6, SLC30A7, SLC30A8, SLC31A1, SLC31A2, SLC32A1, SLC33A1, SLC33A2, SLC34A2, SLC35A1, SLC35A2, SLC35A3, SLC35A4, SLC35A5, SLC35B1, SLC35B2, SLC35B3, SLC35B4, SLC35C1, SLC35D1, SLC35D2,
SLC35D3, SLC35D4, SLC35E1, SLC35E2B, SLC35E3, SLC35E4, SLC35F2, SLC35F3, SLC35F4, SLC35F5, SLC35F6, SLC35G1, SLC35G2, SLC35G3, SLC35G5, SLC35H1, SLC36A1, SLC36A4, SLC37A1, SLC37A2, SLC37A3, SLC38A1, SLC38A10, SLC38A11, SLC38A12,
SLC38A2, SLC38A3, SLC38A4, SLC38A5, SLC38A6, SLC38A7, SLC38A8, SLC38A9, SLC39A1, SLC39A11, SLC39A12, SLC39A13, SLC39A14, SLC39A3, SLC39A4, SLC39A6, SLC39A7, SLC39A8, SLC39A9, SLC3A2, SLC40A1, SLC41A1, SLC41A2, SLC41A3, SLC43A1,
SLC43A2, SLC43A3, SLC44A1, SLC44A2, SLC44A3, SLC45A1, SLC45A2, SLC45A3, SLC45A4, SLC46A1, SLC46A2, SLC46A3, SLC47A1, SLC47A2, SLC48A1, SLC49A3, SLC49A4, SLC4A1, SLC4A10, SLC4A11, SLC4A1AP, SLC4A2, SLC4A3, SLC4A4, SLC4A5,
SLC4A7, SLC4A8, SLC50A1, SLC51A, SLC52A1, SLC52A2, SLC52A3, SLC5A1, SLC5A10, SLC5A2, SLC5A3, SLC5A6, SLC5A7, SLC60A1, SLC60A2, SLC61A1, SLC66A1, SLC66A1LP, SLC66A2, SLC66A3, SLC67A1, SLC67A1-AS, SLC67A2, SLC68A1, SLC6A1,
SLC6A12, SLC6A15, SLC6A16, SLC6A17, SLC6A18, SLC6A2, SLC6A20, SLC6A3, SLC6A4, SLC6A6, SLC6A7, SLC6A8, SLC6A9, SLC71A1, SLC71A2, SLC71A3P, SLC75A1, SLC7A1, SLC7A10, SLC7A14, SLC7A2, SLC7A3, SLC7A4, SLC7A5, SLC7A6,
SLC7A6OS, SLC7A7, SLC7A8, SLC7A9, SLC8A1, SLC8A2, SLC8A3, SLC8B1, SLC9A1, SLC9A2, SLC9A3, SLC9A4, SLC9A5, SLC9A6, SLC9A7, SLC9A8, SLC9B1, SLC9B2, SLC9D1, SLCO2A1, SLCO2B1, SLCO3A1, SLCO4A1, SLCO4C1, SLCO5A1,
SLCO6A1, SLF2, SLFN11, SLFN12L, SLFN13, SLFN5, SLIRP, SLIRP-OT1, SLIT1, SLIT2, SLIT3, SLITRK2, SLITRK3, SLITRK4, SLITRK5, SLK, SLMAP, SLTM, SLU7, SLURP1, SLX4, SLX9, SMAD1, SMAD2, SMAD3,
SMAD4, SMAD5, SMAD6, SMAD7, SMAD9, SMAGP, SMAP1, SMAP2, SMARCA1, SMARCA2, SMARCA4, SMARCAD1, SMARCAL1, SMARCB1, SMARCC1, SMARCC2, SMARCD1, SMARCD2, SMARCD3, SMARCE1, SMC1A, SMC1B, SMC2, SMC3, SMC4,
SMC5, SMC6, SMCHD1, SMCO2, SMCO4, SMCR8, SMDT1, SMG1, SMG5, SMG6, SMG7, SMG9, SMIM1, SMIM10L1, SMIM10L2A, SMIM10L2B, SMIM12, SMIM13, SMIM14, SMIM15, SMIM17, SMIM19, SMIM20, SMIM22, SMIM24,
SMIM26, SMIM29, SMIM32, SMIM36, SMIM43, SMIM7, SMIM8, SMKR1, SMNDC1, SMO, SMOC1, SMOC2, SMOX, SMPD1, SMPD2, SMPD3, SMPD4, SMS, SMTN, SMTNL2, SMU1, SMUG1, SMURF1, SMURF2, SMYD2,
SMYD3, SMYD4, SMYD5, SNAI1, SNAI2, SNAI3, SNAP23, SNAP25, SNAP29, SNAP47, SNAP91, SNAPC1, SNAPC2, SNAPC3, SNAPC4, SNAPC5, SNAPIN, SNCA, SNCAIP, SNCB, SNCG, SND1, SNED1, SNF8, SNN,
SNORC, SNPH, SNRK, SNRNP200, SNRNP25, SNRNP40, SNRNP48, SNRNP70, SNRPA, SNRPA1, SNRPB, SNRPB2, SNRPC, SNRPD1, SNRPD2, SNRPD3, SNRPE, SNRPF, SNRPG, SNRPN, SNTA1, SNTB1, SNTB2, SNTG1, SNTG2,
SNU13, SNUPN, SNURF, SNX1, SNX10, SNX11, SNX12, SNX13, SNX14, SNX15, SNX16, SNX17, SNX18, SNX19, SNX2, SNX21, SNX22, SNX24, SNX25, SNX27, SNX29, SNX3, SNX30, SNX31, SNX32,
SNX33, SNX4, SNX5, SNX6, SNX7, SNX8, SNX9, SOAT1, SOAT2, SOBP, SOCS1, SOCS2, SOCS3, SOCS4, SOCS5, SOCS6, SOCS7, SOD1, SOD2, SOHLH2, SON, SORBS1, SORBS2, SORBS3, SORCS1,
SORCS2, SORCS3, SORD, SORL1, SORT1, SOS1, SOS2, SOWAHA, SOWAHB, SOWAHC, SOWAHD, SOX1, SOX10, SOX11, SOX12, SOX13, SOX14, SOX15, SOX18, SOX2, SOX21, SOX3, SOX30, SOX7, SOX8,
SP1, SP100, SP110, SP140L, SP2, SP3, SP4, SP5, SP6, SP8, SP9, SPA17, SPACA1, SPACA4, SPACA5, SPACA6, SPACA9, SPAG1, SPAG16, SPAG4, SPAG5, SPAG6, SPAG7, SPAG8, SPAG9,
SPART, SPAST, SPATA1, SPATA13, SPATA16, SPATA17, SPATA18, SPATA2, SPATA20, SPATA22, SPATA24, SPATA2L, SPATA32, SPATA33, SPATA4, SPATA6, SPATA6L, SPATA7, SPATC1, SPATC1L, SPATS1, SPATS2L, SPC24, SPC25, SPCS1,
SPCS2, SPCS3, SPDL1, SPDYA, SPDYC, SPECC1, SPECC1L, SPEF1, SPEF2, SPEG, SPEN, SPESP1, SPG11, SPG21, SPG7, SPHK1, SPHK2, SPHKAP, SPI1, SPICE1, SPIDR, SPIN1, SPIN2A, SPIN2B, SPIN3,
SPIN4, SPINDOC, SPINK2, SPINT1, SPINT2, SPIRE1, SPIRE2, SPMAP1, SPMAP2, SPMAP2L, SPMIP3, SPMIP4, SPMIP5, SPMIP6, SPMIP8, SPNS1, SPNS2, SPNS3, SPO11, SPOCD1, SPOCK1, SPOCK2, SPOCK3, SPON1, SPON2,
SPOP, SPOPL, SPOUT1, SPPL2A, SPPL2B, SPPL3, SPR, SPRED1, SPRED2, SPRED3, SPRING, SPRTN, SPRY1, SPRY2, SPRY3, SPRY4, SPRYD3, SPRYD4, SPRYD7, SPSB1, SPSB2, SPSB3, SPSB4, SPTAN1, SPTB,
SPTBN1, SPTBN2, SPTBN4, SPTBN5, SPTLC1, SPTSSA, SPTSSB, SPTY2D1, SPX, SQLE, SQOR, SQSTM1, SRA1, SRBD1, SRC, SRCAP, SRCIN1, SRD5A1, SRD5A2, SRD5A3, SREBF1, SREK1, SRF, SRGAP1, SRGAP2,
SRGAP2B, SRGAP3, SRI, SRL, SRM, SRP14, SRP19, SRP54, SRP68, SRP9, SRPK1, SRPK2, SRPK3, SRPRA, SRPRB, SRPX, SRR, SRRD, SRRM1, SRRM2, SRRM3, SRRM4, SRRM5, SRRT, SRSF1,
SRSF10, SRSF11, SRSF12, SRSF2, SRSF3, SRSF4, SRSF5, SRSF6, SRSF7, SRSF8, SRSF9, SRXN1, SS18, SS18L1, SS18L2, SSB, SSBP1, SSBP2, SSBP3, SSBP4, SSC4D, SSC5D, SSH1, SSH2, SSH3,
SSNA1, SSPN, SSPOP, SSR1, SSR2, SSR3, SSR4, SSRP1, SSTR2, SSTR3, SSTR4, SSU72, SSUH2, SSX2IP, ST13, ST14, ST18, ST20, ST3GAL1, ST3GAL2, ST3GAL3, ST3GAL4, ST3GAL5, ST3GAL6, ST6GAL1,
ST6GAL2, ST6GALNAC2, ST6GALNAC3, ST6GALNAC4, ST6GALNAC5, ST6GALNAC6, ST7, ST7L, ST8SIA1, ST8SIA2, ST8SIA4, ST8SIA5, ST8SIA6, STAB1, STAC, STAG1, STAG2, STAG3, STAM, STAM2, STAMBP, STAMBPL1, STAP2, STAR, STARD10,
STARD13, STARD3, STARD3NL, STARD4, STARD5, STARD6, STARD7, STARD8, STARD9, STAT1, STAT2, STAT3, STAT5A, STAT5B, STAT6, STAU1, STAU2, STC1, STC2, STEAP1, STEAP1B, STEAP2, STEAP3, STEAP4, STIL,
STIM1, STIM2, STIMATE, STIMATE-MUSTN1, STIP1, STK10, STK11, STK11IP, STK16, STK17A, STK17B, STK24, STK25, STK26, STK3, STK31, STK32A, STK32B, STK32C, STK33, STK35, STK36, STK38, STK38L, STK4,
STK40, STKLD1, STMN1, STMN3, STMND1, STMP1, STN1, STOM, STOML1, STOML2, STON1, STON2, STOX1, STOX2, STPG1, STPG2, STPG4, STRA6, STRADA, STRADB, STRBP, STRIP2, STRN, STRN3, STRN4,
STT3B, STUB1, STUM, STX10, STX11, STX12, STX16, STX16-NPEPL1, STX17, STX18, STX1A, STX1B, STX2, STX3, STX4, STX5, STX6, STX7, STX8, STXBP1, STXBP2, STXBP3, STXBP4, STXBP5, STXBP5L,
STXBP6, STYK1, STYX, STYXL1, STYXL2, SUB1, SUCLA2, SUCLG1, SUCLG2, SUCO, SUFU, SUGCT, SUGP1, SUGP2, SUGT1, SULF1, SULF2, SULT1A1, SULT2B1, SULT4A1, SULT6B1, SUMF1, SUMF2, SUMO1, SUMO2,
SUMO3, SUMO4, SUN1, SUN2, SUOX, SUPT16H, SUPT20H, SUPT3H, SUPT4H1, SUPT5H, SUPT6H, SUPT7L, SUPV3L1, SURF1, SURF2, SURF4, SURF6, SUSD1, SUSD2, SUSD3, SUSD4, SUSD5, SUSD6, SUV39H1, SUV39H2,
SUZ12, SV2A, SV2B, SV2C, SVBP, SVIL, SVIP, SVOP, SWAP70, SWI5, SWT1, SYAP1, SYBU, SYCE1, SYCE1L, SYCE2, SYCE3, SYCN, SYCP2, SYCP3, SYDE1, SYDE2, SYK, SYMPK, SYN1,
SYN2, SYN3, SYNC, SYNCRIP, SYNDIG1L, SYNE1, SYNE2, SYNE4, SYNGAP1, SYNGR1, SYNGR2, SYNGR3, SYNGR4, SYNJ1, SYNJ2, SYNM, SYNPO, SYNPO2, SYNPO2L, SYNPR, SYNRG, SYP, SYPL1, SYS1, SYS1-DBNDD2,
SYT1, SYT10, SYT12, SYT13, SYT14, SYT15, SYT16, SYT17, SYT2, SYT3, SYT4, SYT5, SYT6, SYT7, SYT8, SYT9, SYTL1, SYTL2, SYTL4, SYVN1, SZRD1, SZT2, TAB1, TAB2, TAB3,
TAC1, TAC3, TACC1, TACC2, TACC3, TACO1, TACR1, TACR2, TADA2B, TADA3, TAF10, TAF12, TAF13, TAF15, TAF1B, TAF1C, TAF1D, TAF2, TAF3, TAF4, TAF4B, TAF5L, TAF6, TAF6L, TAF7,
TAF7L, TAF8, TAF9, TAFA2, TAFA4, TAFA5, TAFAZZIN, TAGLN, TAGLN2, TAL1, TALDO1, TANC1, TANGO2, TANGO6, TANK, TAOK1, TAOK2, TAOK3, TAP1, TAP2, TAPBP, TAPBPL, TAPT1, TARBP1, TARBP2,
TARDBP, TARS1, TARS3, TAS1R1, TASL, TASOR, TASOR2, TASP1, TATDN1, TATDN2, TATDN3, TAX1BP1, TAX1BP3, TBC1D1, TBC1D10A, TBC1D10B, TBC1D10C, TBC1D12, TBC1D13, TBC1D14, TBC1D15, TBC1D16, TBC1D17, TBC1D19, TBC1D2,
TBC1D22A, TBC1D22B, TBC1D23, TBC1D24, TBC1D25, TBC1D2B, TBC1D30, TBC1D31, TBC1D32, TBC1D4, TBC1D5, TBC1D7, TBC1D8, TBC1D9, TBC1D9B, TBCA, TBCB, TBCC, TBCCD1, TBCD, TBCE, TBCEL, TBCK, TBK1, TBKBP1,
TBL1X, TBL1XR1, TBL2, TBL3, TBP, TBPL1, TBPL2, TBR1, TBX1, TBX10, TBX15, TBX18, TBX2, TBX20, TBX21, TBX3, TBX4, TBX5, TBX6, TBXA2R, TBXAS1, TBXT, TC2N, TCAF1, TCAF2C,
TCAIM, TCAP, TCEA1, TCEA2, TCEA3, TCEAL2, TCEAL3, TCEAL4, TCEAL5, TCEAL6, TCEANC, TCEANC2, TCERG1, TCERG1L, TCF12, TCF15, TCF19, TCF20, TCF23, TCF24, TCF25, TCF3, TCF4, TCF7, TCF7L1,
TCF7L2, TCFL5, TCHP, TCIRG1, TCL1A, TCN2, TCOF1, TCP1, TCP10L, TCP11, TCP11L1, TCP11L2, TCTA, TCTN1, TCTN2, TCTN3, TDG, TDP1, TDP2, TDRD1, TDRD10, TDRD12, TDRD15, TDRD3, TDRD5,
TDRD6, TDRD7, TDRD9, TDRKH, TDRP, TEAD1, TEAD2, TEAD3, TEAD4, TEC, TECPR1, TECPR2, TECR, TEDC1, TEDC2, TEF, TEFM, TEKT1, TEKT2, TEKT3, TEKT4, TELO2, TEN1, TENM2, TENM3,
TENM4, TENT4A, TENT4B, TENT5A, TENT5B, TENT5C, TENT5D, TEP1, TEPSIN, TERB1, TERF1, TERF2, TERF2IP, TERT, TES, TESC, TESK1, TESMIN, TESPA1, TET1, TET2, TET3, TEX10, TEX11, TEX12,
TEX13C, TEX14, TEX19, TEX2, TEX22, TEX26, TEX261, TEX264, TEX28, TEX29, TEX30, TEX35, TEX38, TEX55, TEX56P, TEX9, TF, TFAM, TFAP2A, TFAP2C, TFAP2E, TFAP4, TFB1M, TFB2M, TFCP2,
TFCP2L1, TFDP1, TFDP2, TFDP3, TFE3, TFEB, TFF2, TFF3, TFG, TFIP11, TFPI2, TFR2, TFRC, TGDS, TGFA, TGFB1, TGFB1I1, TGFB2, TGFB3, TGFBI, TGFBR1, TGFBR2, TGFBR3, TGFBR3L, TGFBRAP1,
TGIF1, TGIF2, TGIF2-RAB5IF, TGM2, TGOLN2, TGS1, TH, THADA, THAP1, THAP10, THAP11, THAP12, THAP3, THAP4, THAP5, THAP6, THAP7, THAP8, THBD, THBS1, THBS2, THBS3, THBS4, THEM4, THEM5,
THEM6, THEMIS2, THNSL1, THNSL2, THOC1, THOC2, THOC3, THOC5, THOC6, THOC7, THOP1, THRA, THRAP3, THRB, THSD1, THSD7A, THSD7B, THTPA, THUMPD1, THUMPD2, THUMPD3, THY1, THYN1, TIAL1, TIAM1,
TIAM2, TICAM1, TICAM2, TICRR, TIE1, TIFA, TIGAR, TIGD1, TIGD2, TIGD3, TIGD4, TIGD5, TIGD6, TIGD7, TIMCC, TIMELESS, TIMM10B, TIMM13, TIMM17A, TIMM17B, TIMM21, TIMM22, TIMM23, TIMM23B, TIMM29,
TIMM44, TIMM50, TIMM8A, TIMM8B, TIMMDC1, TIMP1, TIMP2, TIMP3, TINAGL1, TINCR, TINF2, TIPARP, TIPE1, TIPE3, TIPIN, TIPRL, TIRAP, TJAP1, TJP1, TJP2, TJP3, TK1, TK2, TKFC, TKT,
TKTL1, TKTL2, TLCD1, TLCD2, TLCD3A, TLCD3B, TLCD4, TLCD4-RWDD3, TLCD5, TLDC2, TLE1, TLE2, TLE3, TLE4, TLE5, TLE6, TLK1, TLK2, TLL1, TLN1, TLN2, TLNRD1, TLR5, TLX1, TLX2,
TLX3, TM2D1, TM2D2, TM2D3, TM6SF1, TM6SF2, TM7SF2, TM7SF3, TM9SF1, TM9SF3, TM9SF4, TMA16, TMA7, TMBIM1, TMBIM4, TMBIM6, TMC4, TMC5, TMC6, TMC7, TMC8, TMCC1, TMCC2, TMCC3, TMCO1,
TMCO4, TMCO6, TMED1, TMED10, TMED2, TMED3, TMED4, TMED5, TMED7, TMED8, TMED9, TMEFF1, TMEFF2, TMEM101, TMEM105, TMEM106A, TMEM106B, TMEM106C, TMEM107, TMEM108, TMEM109, TMEM11, TMEM114, TMEM116, TMEM117,
TMEM120A, TMEM120B, TMEM121, TMEM121B, TMEM123, TMEM125, TMEM126A, TMEM126B, TMEM127, TMEM128, TMEM129, TMEM130, TMEM131, TMEM131L, TMEM132A, TMEM132B, TMEM132C, TMEM132D, TMEM132E, TMEM134, TMEM135, TMEM138, TMEM141, TMEM143, TMEM144,
TMEM145, TMEM147, TMEM14A, TMEM14B, TMEM14C, TMEM150A, TMEM150C, TMEM151A, TMEM151B, TMEM154, TMEM158, TMEM160, TMEM161A, TMEM161B, TMEM163, TMEM164, TMEM165, TMEM167A, TMEM167B, TMEM168, TMEM169, TMEM17, TMEM170A, TMEM170B, TMEM171,
TMEM175, TMEM176A, TMEM176B, TMEM177, TMEM178A, TMEM178B, TMEM179, TMEM179B, TMEM18, TMEM181, TMEM182, TMEM183A, TMEM184A, TMEM184B, TMEM184C, TMEM185A, TMEM185B, TMEM186, TMEM187, TMEM190, TMEM191C, TMEM198, TMEM200A, TMEM200B, TMEM200C,
TMEM201, TMEM203, TMEM204, TMEM205, TMEM208, TMEM209, TMEM213, TMEM214, TMEM215, TMEM216, TMEM217, TMEM218, TMEM219, TMEM220, TMEM221, TMEM222, TMEM223, TMEM225B, TMEM229A, TMEM229B, TMEM230, TMEM231, TMEM232, TMEM233, TMEM234,
TMEM235, TMEM237, TMEM238L, TMEM242, TMEM243, TMEM245, TMEM247, TMEM248, TMEM25, TMEM250, TMEM253, TMEM254, TMEM255B, TMEM256, TMEM256-PLSCR3, TMEM258, TMEM259, TMEM26, TMEM260, TMEM263, TMEM265, TMEM266, TMEM267, TMEM268, TMEM269,
TMEM271, TMEM33, TMEM35B, TMEM37, TMEM38A, TMEM38B, TMEM39A, TMEM39B, TMEM41A, TMEM41B, TMEM42, TMEM43, TMEM44, TMEM45A, TMEM45B, TMEM47, TMEM50A, TMEM50B, TMEM51, TMEM52, TMEM53, TMEM54, TMEM59, TMEM59L, TMEM60,
TMEM61, TMEM62, TMEM63A, TMEM63B, TMEM63C, TMEM64, TMEM65, TMEM67, TMEM68, TMEM69, TMEM70, TMEM72, TMEM74, TMEM74B, TMEM79, TMEM80, TMEM82, TMEM86A, TMEM86B, TMEM87B, TMEM88, TMEM89, TMEM8B, TMEM9, TMEM91,
TMEM92, TMEM94, TMEM95, TMEM97, TMEM98, TMEM9B, TMIE, TMLHE, TMOD1, TMOD2, TMOD4, TMPO, TMPPE, TMPRSS12, TMPRSS2, TMPRSS4, TMPRSS5, TMPRSS9, TMSB10, TMSB15A, TMSB15B, TMSB4X, TMT1B, TMTC1, TMTC2,
TMTC3, TMTC4, TMUB1, TMUB2, TMX1, TMX2, TMX3, TMX4, TNC, TNFAIP1, TNFAIP2, TNFAIP3, TNFAIP8, TNFRSF10A, TNFRSF10B, TNFRSF10C, TNFRSF11A, TNFRSF11B, TNFRSF12A, TNFRSF13B, TNFRSF13C, TNFRSF14, TNFRSF18, TNFRSF19, TNFRSF1A,
TNFRSF1B, TNFRSF25, TNFRSF4, TNFRSF8, TNFSF11, TNFSF12, TNFSF13, TNFSF13B, TNIK, TNIP1, TNIP2, TNK1, TNK2, TNKS, TNKS2, TNNC1, TNNC2, TNNI1, TNNI2, TNNI3K, TNNT1, TNNT2, TNNT3, TNPO1, TNPO2,
TNRC18, TNRC6A, TNRC6B, TNRC6C, TNS1, TNS2, TNS3, TNS4, TNXB, TOB1, TOB2, TOE1, TOGARAM1, TOGARAM2, TOLLIP, TOM1, TOM1L1, TOM1L2, TOMM20, TOMM20L, TOMM22, TOMM34, TOMM40, TOMM5, TOMM6,
TONSL, TOP1, TOP1MT, TOP2A, TOP2B, TOP3A, TOP3B, TOP6BL, TOPAZ1, TOPBP1, TOR1A, TOR1AIP1, TOR1AIP2, TOR1B, TOR2A, TOR3A, TOR4A, TOX, TOX2, TOX3, TOX4, TP53, TP53AIP1, TP53BP1, TP53I11,
TP53I13, TP53I3, TP53INP1, TP53INP2, TP53RK, TP53TG5, TP73, TPBG, TPBGL, TPCN1, TPCN2, TPD52, TPD52L1, TPD52L2, TPD52L3, TPGS1, TPGS2, TPI1, TPK1, TPM1, TPM2, TPM3, TPM4, TPMT, TPO,
TPP2, TPPP, TPPP3, TPR, TPRA1, TPRG1L, TPRKB, TPRN, TPSAB1, TPSB2, TPST1, TPST2, TPT1, TPTE, TRA2A, TRA2B, TRABD, TRABD2A, TRABD2B, TRADD, TRAF1, TRAF2, TRAF3, TRAF4, TRAF5,
TRAF6, TRAF7, TRAFD1, TRAIP, TRAK1, TRAK2, TRAM1, TRAM1L1, TRAM2, TRANK1, TRAP1, TRAPPC1, TRAPPC10, TRAPPC11, TRAPPC12, TRAPPC13, TRAPPC14, TRAPPC2, TRAPPC2B, TRAPPC2L, TRAPPC3, TRAPPC4, TRAPPC5, TRAPPC6A, TRAPPC6B,
TRAPPC8, TRAPPC9, TRBJ2-2, TRBJ2-2P, TRBJ2-3, TRBJ2-4, TRBJ2-5, TRBJ2-6, TRBJ2-7, TRDMT1, TREH, TREML2, TREML4, TRERF1, TREX1, TREX2, TRH, TRHDE, TRIAP1, TRIB1, TRIB2, TRIB3, TRIL, TRIM11, TRIM13,
TRIM14, TRIM15, TRIM16, TRIM17, TRIM2, TRIM23, TRIM24, TRIM25, TRIM26, TRIM27, TRIM28, TRIM29, TRIM3, TRIM32, TRIM33, TRIM35, TRIM36, TRIM37, TRIM39, TRIM4, TRIM41, TRIM45, TRIM46, TRIM47, TRIM50,
TRIM52, TRIM56, TRIM58, TRIM59, TRIM60, TRIM61, TRIM62, TRIM65, TRIM67, TRIM68, TRIM69, TRIM7, TRIM71, TRIM8, TRIM9, TRIML2, TRIO, TRIOBP, TRIP10, TRIP11, TRIP12, TRIP13, TRIP4, TRIP6, TRIQK,
TRIR, TRIT1, TRMO, TRMT1, TRMT10A, TRMT10B, TRMT11, TRMT112, TRMT1L, TRMT2A, TRMT2B, TRMT44, TRMT5, TRMT6, TRMT61A, TRMT61B, TRMT9B, TRMU, TRNAU1AP, TRNP1, TRNT1, TROAP, TRPA1, TRPC1, TRPC3,
TRPC4, TRPC4AP, TRPC5, TRPC6, TRPM1, TRPM2, TRPM3, TRPM4, TRPM6, TRPM7, TRPS1, TRPT1, TRPV1, TRPV3, TRPV4, TRPV6, TRRAP, TRUB1, TRUB2, TSACC, TSC1, TSC2, TSC22D1, TSC22D2, TSC22D3,
TSC22D4, TSEN15, TSEN2, TSEN34, TSEN54, TSFM, TSG101, TSGA10, TSHR, TSHZ1, TSHZ2, TSHZ3, TSKU, TSLIG1, TSLIG2, TSLIG3A, TSLIG3B, TSLIG3C, TSLP, TSN, TSNARE1, TSNAX, TSNAX-DISC1, TSNAXIP1, TSPAN10,
TSPAN11, TSPAN12, TSPAN14, TSPAN15, TSPAN17, TSPAN2, TSPAN3, TSPAN31, TSPAN32, TSPAN33, TSPAN4, TSPAN5, TSPAN7, TSPAN9, TSPEAR, TSPO, TSPOAP1, TSPYL2, TSPYL5, TSR1, TSR2, TSR3, TSSC4, TSSK3, TSSK6,
TST, TSTD1, TSTD2, TSTD3P, TTBK1, TTBK2, TTC12, TTC13, TTC14, TTC16, TTC17, TTC19, TTC21A, TTC21B, TTC22, TTC23, TTC23L, TTC24, TTC27, TTC28, TTC29, TTC3, TTC31, TTC32, TTC33,
TTC34, TTC38, TTC39A, TTC39B, TTC39C, TTC4, TTC6, TTC7A, TTC7B, TTC8, TTC9, TTC9C, TTF2, TTI1, TTI2, TTK, TTL, TTLL1, TTLL10, TTLL11, TTLL12, TTLL13, TTLL2, TTLL3, TTLL4,
TTLL5, TTLL6, TTLL7, TTLL8, TTLL9, TTPA, TTPAL, TTR, TTYH1, TTYH2, TTYH3, TUB, TUBA1B, TUBA1C, TUBA3C, TUBA3D, TUBA3E, TUBA4A, TUBA4B, TUBA8, TUBB, TUBB2A, TUBB2B, TUBB3, TUBB4A,
TUBB4B, TUBB6, TUBB8, TUBD1, TUBE1, TUBG1, TUBG2, TUBGCP2, TUBGCP3, TUBGCP4, TUBGCP5, TUBGCP6, TUFM, TUFT1, TULP1, TULP2, TULP3, TULP4, TUNAR, TUSC1, TUSC2, TUSC3, TUT4, TUT7, TVP23A,
TVP23B, TVP23C, TWF1, TWF2, TWIST1, TWIST2, TWNK, TWSG1, TXLNA, TXLNG, TXN, TXN2, TXNDC11, TXNDC12, TXNDC15, TXNDC16, TXNDC17, TXNDC5, TXNDC9, TXNIP, TXNL1, TXNL4A, TXNL4B, TXNRD1, TXNRD2,
TXNRD3, TYK2, TYMP, TYMS, TYRO3, TYSND1, TYW1, TYW1B, TYW5, TZMP1, U2AF1L4, U2AF2, U2SURP, UACA, UAP1, UAP1L1, UBA1, UBA2, UBA3, UBA5, UBA52, UBA6, UBA7, UBAC1, UBAC2,
UBALD1, UBALD2, UBAP1, UBAP1L, UBAP2, UBAP2L, UBB, UBC, UBE2A, UBE2B, UBE2C, UBE2D2, UBE2D3, UBE2D4, UBE2E1, UBE2E2, UBE2E3, UBE2F, UBE2F-SCLY, UBE2G1, UBE2G2, UBE2H, UBE2I, UBE2J1, UBE2J2,
UBE2K, UBE2L3, UBE2L5, UBE2L6, UBE2M, UBE2N, UBE2O, UBE2Q1, UBE2Q2, UBE2R2, UBE2S, UBE2T, UBE2U, UBE2V1, UBE2V2, UBE2W, UBE2Z, UBE3A, UBE3B, UBE3C, UBE3D, UBE4A, UBE4B, UBFD1, UBIAD1,
UBL3, UBL4A, UBL5, UBL7, UBN1, UBN2, UBOX5, UBP1, UBQLN1, UBQLN2, UBQLN4, UBR1, UBR3, UBR4, UBR5, UBR7, UBTD1, UBTD2, UBTF, UBXN1, UBXN10, UBXN11, UBXN2A, UBXN2B, UBXN4,
UBXN6, UBXN7, UBXN8, UCHL3, UCHL5, UCK1, UCK2, UCKL1, UCN2, UCP1, UCP2, UEVLD, UFD1, UFL1, UFSP1, UFSP2, UGCG, UGDH, UGGT1, UGGT2, UGP2, UGT1A1, UGT1A4, UGT1A5, UGT8,
UHMK1, UHRF1, UHRF2, UIMC1, ULBP1, ULBP3, ULK1, ULK2, ULK3, ULK4, UMAD1, UMODL1, UMPS, UNC119, UNC119B, UNC13A, UNC13B, UNC13D, UNC45A, UNC50, UNC5A, UNC5B, UNC5C, UNC5CL, UNC5D,
UNC79, UNC80, UNC93A, UNC93B1, UNCX, UNG, UNK, UNKL, UPB1, UPF1, UPF2, UPF3A, UPK1A, UPK2, UPK3A, UPK3B, UPP1, UPP2, UPRT, UQCC1, UQCC2, UQCC3, UQCC4, UQCC5, UQCC6,
UQCR10, UQCR11, UQCRB, UQCRC1, UQCRC2, UQCRH, UQCRQ, URB1, URB2, URGCP, URGCP-MRPS24, URI1, URM1, UROD, UROS, USB1, USE1, USF1, USF2, USF3, USH1C, USH1G, USHBP1, USO1, USP1,
USP10, USP11, USP12, USP13, USP14, USP15, USP16, USP19, USP2, USP20, USP21, USP22, USP24, USP25, USP27X, USP28, USP29, USP3, USP30, USP31, USP32, USP33, USP34, USP35, USP36,
USP37, USP38, USP39, USP4, USP40, USP42, USP43, USP44, USP45, USP46, USP47, USP48, USP49, USP5, USP51, USP53, USP54, USP6, USP6NL, USP7, USP8, USP9X, USPL1, UST, UTF1,
UTP11, UTP15, UTP18, UTP20, UTP23, UTP4, UTP6, UTRN, UTS2B, UTS2R, UVRAG, UVSSA, UXS1, VAC14, VAMP1, VAMP2, VAMP3, VAMP4, VAMP5, VAMP7, VAMP8, VANGL1, VANGL2, VAPA, VAPB,
VARS1, VARS2, VASH1, VASH2, VASN, VASP, VAT1, VAV1, VAV2, VAV3, VAX1, VAX2, VBP1, VCAN, VCF1, VCF2, VCL, VCP, VCPKMT, VDAC1, VDAC2, VDAC3, VDR, VEGFA, VEGFB,
VEGFC, VEPH1, VEZF1, VEZT, VGF, VGLL2, VGLL3, VGLL4, VHL, VIL1, VILL, VIM, VIPAS39, VIPR1, VIPR2, VIRMA, VKORC1, VKORC1L1, VLDLR, VMA12, VMA21, VMA22, VMAC, VMO1, VMP1,
VOPP1, VPS11, VPS13A, VPS13B, VPS13C, VPS13D, VPS16, VPS18, VPS26A, VPS26B, VPS26C, VPS28, VPS29, VPS33A, VPS33B, VPS35, VPS35L, VPS36, VPS37A, VPS37B, VPS37C, VPS37D, VPS39, VPS45, VPS4A,
VPS4B, VPS51, VPS52, VPS53, VPS54, VPS72, VPS8, VPS9D1, VRK1, VRK2, VRK3, VRTN, VSIG10, VSIG10L, VSIG2, VSIG8, VSIR, VSNL1, VSTM2A, VSTM2B, VSTM2L, VSTM4, VSTM5, VSX1, VTI1A,
VTI1B, VTN, VWA3B, VWA5B1, VWA5B2, VWA7, VWA8, VWC2, VWCE, VWDE, VWF, WAC, WAPL, WARS1, WARS2, WAS, WASF1, WASF2, WASF3, WASHC2A, WASHC2C, WASHC3, WASHC4, WASHC5, WASL,
WBP1, WBP2, WBP2NL, WBP4, WDCP, WDFY1, WDFY2, WDFY3, WDFY4, WDHD1, WDPCP, WDR1, WDR11, WDR12, WDR13, WDR17, WDR18, WDR19, WDR20, WDR24, WDR25, WDR26, WDR27, WDR3, WDR31,
WDR33, WDR35, WDR36, WDR37, WDR38, WDR4, WDR41, WDR43, WDR44, WDR45, WDR45B, WDR47, WDR48, WDR5, WDR53, WDR54, WDR55, WDR59, WDR6, WDR62, WDR7, WDR70, WDR72, WDR73, WDR76,
WDR77, WDR81, WDR82, WDR83, WDR83OS, WDR86, WDR87, WDR88, WDR89, WDR90, WDR91, WDR93, WDR97, WDSUB1, WDTC1, WEE1, WFDC2, WFDC3, WFIKKN1, WFIKKN2, WFS1, WHR1, WHRN, WIF1, WIPF1,
WIPF2, WIPF3, WIPI1, WIPI2, WIZ, WLS, WNK1, WNK2, WNK3, WNK4, WNT1, WNT10A, WNT10B, WNT11, WNT16, WNT2, WNT2B, WNT3, WNT3A, WNT4, WNT5A, WNT5B, WNT6, WNT7A, WNT7B,
WNT9B, WRAP53, WRAP73, WRN, WRNIP1, WSB1, WSB2, WSCD1, WSCD2, WT1, WTAP, WTIP, WWC1, WWC2, WWC3, WWOX, WWP1, WWP2, WWTR1, XAB2, XAGE3, XBP1, XIAP, XK, XKR5,
XKR6, XKR7, XKR8, XKR9, XKRX, XPA, XPC, XPNPEP1, XPNPEP3, XPO1, XPO4, XPO5, XPO6, XPO7, XPOT, XPR1, XRCC1, XRCC2, XRCC3, XRCC4, XRCC5, XRCC6, XRN1, XRN2, XRRA1,
XTBD1, XXYLT1, XYLB, XYLT1, XYLT2, YAE1, YAF2, YAP1, YARS1, YBEY, YBX1, YBX2, YBX3, YDJC, YEATS2, YEATS4, YES1, YIF1A, YIF1B, YIPF1, YIPF2, YIPF3, YIPF4, YIPF5, YIPF6,
YIPF7, YJEFN3, YJU2B, YKT6, YME1L1, YOD1, YPEL1, YPEL3, YPEL5, YRDC, YTHDC1, YTHDC2, YTHDF1, YTHDF2, YTHDF3, YWHAB, YWHAE, YWHAG, YWHAH, YWHAQ, YWHAZ, YY1, YY1AP1, ZAP70, ZAR1,
ZAR1L, ZBBX, ZBED1, ZBED11, ZBED4, ZBED5, ZBED6, ZBED8, ZBED8L, ZBP1, ZBTB1, ZBTB10, ZBTB12, ZBTB14, ZBTB16, ZBTB17, ZBTB18, ZBTB20, ZBTB21, ZBTB22, ZBTB24, ZBTB25, ZBTB26, ZBTB3, ZBTB32,
ZBTB33, ZBTB34, ZBTB35, ZBTB37, ZBTB38, ZBTB39, ZBTB4, ZBTB40, ZBTB41, ZBTB44, ZBTB45, ZBTB46, ZBTB47, ZBTB48, ZBTB49, ZBTB5, ZBTB7A, ZBTB7B, ZBTB7C, ZBTB8B, ZBTB9, ZC2HC1A, ZC2HC1C, ZC3H10, ZC3H11A,
ZC3H12A, ZC3H12C, ZC3H12D, ZC3H14, ZC3H15, ZC3H18, ZC3H3, ZC3H4, ZC3H6, ZC3H7A, ZC3H7B, ZC3H8, ZC3HAV1, ZC3HAV1L, ZC3HC1, ZC4H2, ZCCHC10, ZCCHC12, ZCCHC14, ZCCHC17, ZCCHC18, ZCCHC2, ZCCHC24, ZCCHC4, ZCCHC7,
ZCCHC8, ZCCHC9, ZCRB1, ZCWPW1, ZCWPW2, ZDBF2, ZDHHC1, ZDHHC11, ZDHHC11B, ZDHHC12, ZDHHC13, ZDHHC14, ZDHHC15, ZDHHC16, ZDHHC17, ZDHHC18, ZDHHC2, ZDHHC20, ZDHHC21, ZDHHC22, ZDHHC23, ZDHHC24, ZDHHC3, ZDHHC4, ZDHHC5,
ZDHHC6, ZDHHC7, ZDHHC8, ZDHHC9, ZEB1, ZEB2, ZER1, ZFAND1, ZFAND2A, ZFAND2B, ZFAND3, ZFAND4, ZFAND5, ZFAND6, ZFAT, ZFHX2, ZFHX3, ZFHX4, ZFP1, ZFP14, ZFP2, ZFP28, ZFP30, ZFP36, ZFP36L1,
ZFP36L2, ZFP37, ZFP41, ZFP42, ZFP57, ZFP62, ZFP64, ZFP69, ZFP69B, ZFP82, ZFP90, ZFP91-CNTF, ZFPL1, ZFPM1, ZFPM2, ZFR, ZFR2, ZFTA, ZFTRAF1, ZFX, ZFYVE16, ZFYVE19, ZFYVE21, ZFYVE26, ZFYVE28,
ZFYVE9, ZG16B, ZGLP1, ZGPAT, ZGRF1, ZHX1, ZHX1-C8orf76, ZHX2, ZHX3, ZIC1, ZIC2, ZIC3, ZIC4, ZIC5, ZIK1, ZIM2, ZKSCAN2, ZKSCAN5, ZKSCAN7, ZKSCAN8, ZMAT1, ZMAT3, ZMAT4, ZMAT5, ZMIZ1,
ZMIZ2, ZMPSTE24, ZMYM2, ZMYM3, ZMYM4, ZMYM5, ZMYM6, ZMYND10, ZMYND11, ZMYND12, ZMYND15, ZMYND19, ZMYND8, ZNF10, ZNF100, ZNF101, ZNF106, ZNF114, ZNF12, ZNF121, ZNF132, ZNF133, ZNF134, ZNF135, ZNF138,
ZNF140, ZNF141, ZNF142, ZNF143, ZNF146, ZNF148, ZNF16, ZNF160, ZNF174, ZNF177, ZNF18, ZNF180, ZNF181, ZNF182, ZNF184, ZNF185, ZNF189, ZNF19, ZNF197, ZNF2, ZNF200, ZNF202, ZNF205, ZNF207, ZNF211,
ZNF212, ZNF213, ZNF214, ZNF215, ZNF217, ZNF219, ZNF222, ZNF224, ZNF227, ZNF23, ZNF232, ZNF233, ZNF234, ZNF236, ZNF24, ZNF248, ZNF250, ZNF251, ZNF253, ZNF254, ZNF256, ZNF26, ZNF260, ZNF263, ZNF264,
ZNF266, ZNF267, ZNF268, ZNF273, ZNF274, ZNF275, ZNF276, ZNF277, ZNF28, ZNF280B, ZNF280D, ZNF281, ZNF282, ZNF283, ZNF285, ZNF286A, ZNF287, ZNF292, ZNF3, ZNF30, ZNF300, ZNF302, ZNF311, ZNF316, ZNF318,
ZNF319, ZNF32, ZNF320, ZNF321P, ZNF322, ZNF324, ZNF324B, ZNF326, ZNF329, ZNF331, ZNF333, ZNF334, ZNF335, ZNF33B, ZNF34, ZNF341, ZNF343, ZNF345, ZNF346, ZNF347, ZNF354A, ZNF354B, ZNF354C, ZNF358, ZNF362,
ZNF365, ZNF367, ZNF382, ZNF383, ZNF384, ZNF385A, ZNF385B, ZNF385C, ZNF385D, ZNF394, ZNF395, ZNF396, ZNF397, ZNF398, ZNF407, ZNF408, ZNF41, ZNF410, ZNF414, ZNF418, ZNF419, ZNF420, ZNF423, ZNF425, ZNF426,
ZNF428, ZNF432, ZNF433, ZNF436, ZNF438, ZNF439, ZNF44, ZNF440, ZNF441, ZNF444, ZNF445, ZNF446, ZNF45, ZNF451, ZNF454, ZNF460, ZNF461, ZNF462, ZNF467, ZNF468, ZNF469, ZNF470, ZNF471, ZNF473, ZNF48,
ZNF483, ZNF487, ZNF488, ZNF490, ZNF492, ZNF496, ZNF497, ZNF500, ZNF501, ZNF502, ZNF503, ZNF507, ZNF510, ZNF512, ZNF512B, ZNF513, ZNF514, ZNF516, ZNF517, ZNF518A, ZNF518B, ZNF519, ZNF521, ZNF524, ZNF525,
ZNF526, ZNF527, ZNF528, ZNF529, ZNF532, ZNF534, ZNF536, ZNF540, ZNF541, ZNF544, ZNF546, ZNF548, ZNF549, ZNF550, ZNF551, ZNF554, ZNF555, ZNF556, ZNF557, ZNF558, ZNF559, ZNF560, ZNF561, ZNF563, ZNF564,
ZNF565, ZNF566, ZNF567, ZNF568, ZNF569, ZNF57, ZNF570, ZNF572, ZNF573, ZNF574, ZNF575, ZNF576, ZNF577, ZNF578, ZNF579, ZNF580, ZNF581, ZNF582, ZNF583, ZNF584, ZNF585B, ZNF586, ZNF587B, ZNF589, ZNF592,
ZNF593, ZNF594, ZNF596, ZNF598, ZNF600, ZNF605, ZNF606, ZNF607, ZNF608, ZNF609, ZNF611, ZNF614, ZNF615, ZNF616, ZNF618, ZNF619, ZNF620, ZNF621, ZNF622, ZNF623, ZNF624, ZNF627, ZNF628, ZNF629, ZNF630,
ZNF638, ZNF639, ZNF641, ZNF644, ZNF646, ZNF649, ZNF652, ZNF653, ZNF654, ZNF655, ZNF660, ZNF662, ZNF664, ZNF665, ZNF667, ZNF668, ZNF669, ZNF672, ZNF674, ZNF675, ZNF677, ZNF680, ZNF682, ZNF687, ZNF688,
ZNF689, ZNF691, ZNF692, ZNF695, ZNF696, ZNF697, ZNF699, ZNF7, ZNF70, ZNF701, ZNF703, ZNF704, ZNF706, ZNF707, ZNF709, ZNF71, ZNF710, ZNF711, ZNF713, ZNF714, ZNF717, ZNF721, ZNF732, ZNF736, ZNF74,
ZNF740, ZNF746, ZNF747, ZNF750, ZNF75A, ZNF75D, ZNF76, ZNF761, ZNF764, ZNF765, ZNF766, ZNF768, ZNF77, ZNF770, ZNF771, ZNF773, ZNF774, ZNF775, ZNF776, ZNF778, ZNF780A, ZNF780B, ZNF781, ZNF782, ZNF783,
ZNF784, ZNF785, ZNF786, ZNF787, ZNF788P, ZNF789, ZNF79, ZNF790, ZNF792, ZNF793, ZNF799, ZNF8, ZNF80, ZNF800, ZNF804A, ZNF804B, ZNF805, ZNF808, ZNF813, ZNF814, ZNF816, ZNF821, ZNF829, ZNF83, ZNF831,
ZNF835, ZNF836, ZNF837, ZNF839, ZNF84, ZNF841, ZNF843, ZNF844, ZNF845, ZNF846, ZNF85, ZNF852, ZNF853, ZNF860, ZNF862, ZNF865, ZNF875, ZNF879, ZNF880, ZNF888, ZNF90, ZNF98, ZNFX1, ZNG1A, ZNHIT1,
ZNHIT3, ZNRD2, ZNRF1, ZNRF2, ZNRF3, ZP3, ZPBP, ZPBP2, ZPR1, ZRANB3, ZRSR2, ZSCAN1, ZSCAN10, ZSCAN12, ZSCAN16, ZSCAN18, ZSCAN2, ZSCAN20, ZSCAN21, ZSCAN22, ZSCAN25, ZSCAN26, ZSCAN29, ZSCAN30, ZSCAN31,
ZSCAN32, ZSCAN5A, ZSCAN9, ZSWIM2, ZSWIM3, ZSWIM4, ZSWIM5, ZSWIM6, ZSWIM7, ZSWIM8, ZSWIM9, ZUP1, ZW10, ZWILCH, ZWINT, ZXDC, ZYG11B, ZYX, ZZEF1, ZZZ3
